# Gastrointestinal Stromal Tumors

Organism: Homo sapiens
Source: Harmonizome dataset HuGE Navigator Gene-Phenotype Associations
Set type: phenotype
Association: gene-phenotype associations by automated GWAS curation
Measurement: genetic association by text-mining

Genes (46):
ABCB1, ABCG2, ABO, AKT1, BRAF, CASP1, CASP10, CASP14, CASP2, CASP3, CASP4, CASP5, CASP6, CASP7, CASP8, CASP9, CDK4, CTNNB1, CYP1B1, CYP3A4, CYP3A5, ERCC2, GNAQ, GSTM1, HMOX1,
HRAS, KDR, KIT, KRAS, MAP2K1, MAP2K2, MTAP, NRAS, ORM1, PDGFRA, PIK3CA, RAD23B, SDHA, SDHB, SDHC, SDHD, SLC22A4, SLC22A5, SMARCB1, TP53, VEGFA
